HMG box domain binding
Macaca mulatta, Gene Ontology annotations

Binding to an HMG box domain, a protein domain that consists of three helices in an irregular array. HMG-box domains are found in one or more copies in HMG-box proteins, which form a large, diverse family involved in the regulation of DNA-dependent processes such as transcription, replication, and strand repair, all of which require the bending and unwinding of chromatin.

Identifier: GO:0071837
Parent terms: is a protein domain specific binding
Aspect: molecular function
Evidence codes: IEA electronic annotation

Genes annotated directly: enables, IEA (10):
ALX4, DLX5, GATA3, HOXA3, HOXC4, MEOX1, OLIG2, PAX6, PRRX1, UTF1
